Organism: Homo sapiens
Source: Harmonizome dataset Reactome Pathways 2024
Set type: pathway
Association: protein-pathway associations from curated pathways
Measurement: association by literature curation

Genes (17):
MAD2L2, PCNA, POLI, REV1, REV3L, RFC1, RFC2, RFC3, RFC4, RFC5, RPA1, RPA2, RPA3, RPS27A, UBA52, UBB, UBC

Gene set: Translesion synthesis by POLI
Link: https://reactome.org/PathwayBrowser/#/R-HSA-5656121
